# mating projection actin fusion focus assembly

Organism: Candida albicans SC5314
Source: Gene Ontology annotations
Aspect: biological process
Evidence codes: IEA electronic annotation

The aggregation, arrangement and bonding together of a set of components to form an actin fusion focus.

Genes annotated directly (3):
- CAALFM_CR01180WA (uncharacterized protein): acts upstream of or within, IEA
- CAALFM_C401950WA (F-actin-capping protein subunit beta): acts upstream of or within, IEA
- SLM2 (phosphatidylinositol 4,5-bisphosphate-binding protein): acts upstream of or within, IEA

Identifier: GO:1904600
Synonyms: actin fusion focus formation
Parent terms: is a actin cytoskeleton organization; part of cytogamy
